KLF4 (KLF transcription factor 4)
Homo sapiens, ChEA3 tissue library, pancreas

Content: genes co-expressed with the factor in samples of this tissue

Co-expressed genes (300):
OASL, UNC93B4, ARPC1B, RPL37P3, SMURF1, RAET1L, FERMT1, DDX60, PKMP5, CREB3L3, ARPC1A, RNF39, MTCO1P7, PLAUR, AC027612.4, UNC93B8, UNC93B3, DSG4, KCNQ3, OSBPL3, ELF4, HOXA10, AC037482.2, F3, FOSB,
YWHAZP2, CTB-49A3.1, KLF6, ACSM4, CDA, GMEB2, KRT8P10, IL20RB, TNIP1, RP11-341D18.5, UPK3B, MYH15, PMAIP1, KRT8P19, AC008265.2, IER2, LLNLR-271C9.1, PKMP1, EFNB1, PRR15, MYD88, GJB3, CST6, UBALD2, OR7E83P,
SDR16C5, PIM1, KPNA7, CTNNA1P1, PLEK2, MAP2K3, KRT8P37, CTD-2315A10.1, TTC7A, SDC1, RPS15AP32, B3GNT3, RHOF, RPE65, RP1-15D7.1, CSAG2, RAC1P5, RP11-291L19.1, RPLP0P7, SMAGP, MROH6, RELB, KRT19P3, RP11-475C16.1, STRIP2,
CTD-2063L20.1, ELL, RP11-219H23.1, KRT8P23, RP11-64C12.9, IFIT3, LMNA, MGAT4B, ADGRE5, TBC1D2, GGT4P, GNA15, FOS, VPS37B, C11orf86, EHD1, CENPU, IL36RN, RAC1P4, HSPA8P7, CH17-12M21.1, RAC1P2, RPL35AP18, TRIM14, ABHD17C,
HNRNPKP4, TAAR3P, ARHGDIA, SETSIP, TRIP6, SACK1H, OR4C6, EEF1A1P28, MTATP6P3, KRT8P9, ACTG1P23, TRAF7, GALNT5, DNM1P48, ANKRD22, SERTAD2, TNFRSF10A, RIN1, CLCF1, DIAPH1, SH3GL1, TRRAP, CCL24, IFIT2, CEP72,
DEDD2, RALY, ENSAP2, CNN2P6, CLIP2, GUCD1, DUSP7, TMIGD1, S100A16, CAPN1, PARP3, HSF1, KLF5, ADAP1, SLC10A3, HBEGF, GATAD2A, BAZ1A, BAIAP2L1, KRT8P38, CAPG, JADE2, SETD1B, KRT8P31, CAST,
KRT8P41, ZBTB45, PKP3, BCL9L, RNPEPL1, MT-CO1, IRF1, FBP1, P2RY2, ITPK1, MTBP, FTH1P4, TAF4, RPS20P25, KRT8P14, MTND4LP18, KRT8P45, ALDH3B1, VIPR1, AXIN1, RP11-553P9.1, SETP3, SLC52A3, GAPDHP28, KRT8P7,
EEF1A1P36, GJB4, GJB5, RP11-552J9.1, VNN1, AC073900.4, RPL7P15, ANXA2P2, MGLL, PPP1R26, SECTM1, HOXA9, STAMBPL1, MAP1S, HRCT1, FOSL1, CLDN4, SNRPCP19, EFHD2, JUN, MTND6P22, CH507-9B2.1, DOCK5, DDX54, RIPK2,
ACTBP7, IL15RA, HCAR3, TICAM1, KRT18P57, STK39, RP11-5P22.1, STYK1, RP11-736I10.2, NAPRT, EEF1A1P33, RP11-549A6.1, NELFB, FTH1P12, PLCB3, HMGB2P1, SRMP1, GREB1L, ANXA2P1, WFDC3, RP11-29A2.1, AMIGO3, TPD52L2, PPIAP15, ANXA11,
EIF2S3B, RP11-382A18.3, KRT8P21, PRSS21, CXCL16, RHOQP1, RP3-347M6.2, DTX2, CDR2L, RPS6KA4, CYP3A7, UNC93B2, HNRNPKP2, KRT8P24, CDC42EP2, KRT8P50, PNPLA1, MTND6P3, ANKS6, ITGA6, SH2D4A, GAPDHP55, FBXW10B, CHERP, SHB,
SLC35E4, RELA, RP11-641C17.2, SETP4, ZNFX1, SETD1A, RP11-444K7.8, TRIM15, TUBAP1, BCAR3, RALB, EEF1A1P20, ARAP2, STRN4, SCDP1, TUBB4B, FPGS, ASAP2, CSNK1G2P1, HMGB2, RP3-432I18.1, NIBAN2, TSC22D4, KRT8P33, KLK11,
CSF2, RPL35P4, HNRNPA1P55, LPAR5, SNX8, SHKBP1, IRAK2, TGFBR2, SLC67A1-AS, S100P, PLCD3, CHST15, FA2H, SP2, THEM6, SPATA2L, RP11-507E23.1, SAMD9, SH3RF2, TRIB1, NAA80, EEF1A1P42, TAF6, KHDC1L, FAM86B2
